# Cell differentiation expanded index

Organism: Homo sapiens
Source: Harmonizome dataset WikiPathways Pathways 2024
Set type: pathway
Association: protein-pathway associations from curated pathways
Measurement: association by literature curation

Genes (20):
BORCS8-MEF2B, EZH2, HDAC5, ID2, KLF4, LEFTY1, LEFTY2, MEF2A, MEF2B, MEF2C, MEF2D, MYOD1, PAX7, RUNX2, SOX2, SRF, STAT3, TLX1, TLX2, TLX3

Link: https://www.wikipathways.org/pathways/WP2023.html
